protein-RNA adaptor activity
Bos taurus, Gene Ontology annotations

The binding activity of a protein that brings together another protein and an RNA, permitting those molecules to function in a coordinated way.

Identifier: GO:0140517
Parent terms: is a protein-macromolecule adaptor activity
Child terms with annotated genes: C5-methylcytidine-containing RNA reader activity (4); protein-RNA sequence-specific adaptor activity (5); protein-tRNA adaptor activity (1); N6-methyladenosine-containing RNA reader activity (10)
Aspect: molecular function
Evidence codes: IBA biological aspect of ancestor; IEA electronic annotation

Genes annotated directly (4):
- CSDE1 (cold shock domain containing E1): enables, IBA
- FYTTD1 (forty-two-three domain containing 1): enables, IBA
- SH3BGRL (SH3 domain binding glutamate rich protein like): enables, IBA; IEA
- ZC3HAV1 (zinc finger CCCH-type containing, antiviral 1): enables, IBA

Genes annotated directly: enables, IEA (4):
DGCR8, SMARCA5, TIAL1, MTERF4

Further genes annotated to more specific terms (19):
RC3H2 YTHDC2 HNRNPA2B1 YBX1 SRSF3 IGF2BP3 C1QBP YTHDC1 THUMPD1 YTHDF1 RBM33 YTHDF3 ZFP36L2 ZFP36 ALYREF FMR1 YTHDF2 PRRC2A RC3H1
